Organism: Mus musculus
Source: MSigDB 2026.2.Mm, Mammalian Phenotype Ontology

Members (8):
- Ercc1 (excision repair cross-complementing rodent repair deficiency, complementation group 1)
- Ifng (interferon gamma)
- Zfand2b (zinc finger, AN1 type domain 2B)
- Son (Son DNA binding protein)
- Ang (angiogenin, ribonuclease, RNase A family, 5)
- Slfn14 (schlafen 14)
- Cdk19 (cyclin dependent kinase 19)
- Adora3 (adenosine A3 receptor)

Set: MP_ABNORMAL_MEGAKARYOCYTE_ERYTHROID_PROGENITOR_CELL_MORPHOLOGY
any structural anomaly of a progenitor cell committed to the megakaryocyte and erythroid lineages
Exact source: MP:0013702
